Panel: Episodic Ataxia
Species: Homo sapiens
Database: PanelApp Australia gene panels (green: diagnostic grade; amber: borderline; red: low evidence)
Description: This panel contains genes that cause episodic ataxia. It was created and is maintained by RMH and is a consensus panel used by VCGS.
Parent terms: is a Neurology and neurodevelopmental disorders

Genes on the panel (7):
- BCKDHB (branched chain keto acid dehydrogenase E1 subunit beta): green, (biallelic; Episodic ataxia during metabolic crises; paroxysmal nonkinesigenic dyskinesia)
- UBR4 (ubiquitin protein ligase E3 component n-recognin 4): amber, (monoallelic; Episodic ataxia type 8) PMID:29062094 PMID:23982692
- FGF14 (fibroblast growth factor 14): green, (monoallelic; Episodic Ataxia type 9) PMID:32162847
- CACNB4 (calcium voltage-gated channel auxiliary subunit beta 4): red, (monoallelic; Episodic ataxia, type 5 MIM#613855) PMID:10762541 PMID:9039265
- SLC1A3 (solute carrier family 1 member 3): green, (monoallelic; Episodic ataxia, type 6 MIM#612656) PMID:16116111 PMID:23107647
- CACNA1A (calcium voltage-gated channel subunit alpha1 A): green, (monoallelic; Episodic ataxia, type 2 MIM#108500)
- KCNA1 (potassium voltage-gated channel subfamily A member 1): green, (monoallelic; Episodic ataxia/myokymia syndrome MIM#160120; EA1) PMID:11026449
